microRNA set: GO0030893 meiotic cohesin complex
Species: Homo sapiens
Database: miEAA, miRWalk GO mature

microRNAs (16):
hsa-miR-423-3p, hsa-miR-21-5p, hsa-let-7b-5p, hsa-miR-340-5p, hsa-miR-193b-3p, hsa-let-7e-5p, hsa-miR-92a-3p, hsa-miR-615-3p, hsa-let-7e, hsa-miR-744-5p, hsa-miR-149-5p, hsa-miR-320a-3p, hsa-miR-93-3p, hsa-miR-196a-5p, hsa-miR-328-3p, hsa-miR-339-5p
